Organism: Canis lupus familiaris
Source: Gene Ontology annotations
Aspect: biological process
Evidence codes: IEA electronic annotation

Genes annotated directly (3):
- CALCR (calcitonin receptor): involved in, IEA
- RAMP1 (receptor activity modifying protein 1): involved in, IEA
- IAPP (islet amyloid polypeptide): involved in, IEA

GO term: amylin receptor 1 signaling pathway
The series of molecular signals initiated by an extracellular amylin, or another ligand, combining with an amylin receptor 1 (AMY1), a G protein-coupled receptor complex, on the surface of the target cell. Other ligands that have been shown to initiate the AMY1 signaling pathway include the calcitonin related peptide (CGRP) and adrenomedullin (AM/ADM).
Identifier: GO:0150059
Synonyms: AMY1 signaling pathway
Parent terms: is a amylin receptor signaling pathway
